Organism: Homo sapiens
Source: Enrichr library Rummagene signatures
Set type: gene sets mined from supplementary tables of open-access papers
Resource: https://rummagene.com/

Labelled up (71):
- DRC10 (dynein regulatory complex subunit 10)
- VIPR1 (vasoactive intestinal peptide receptor 1)
- CDC34 (cell division cycle 34, ubiquitin conjugating enzyme)
- GNAZ (G protein subunit alpha z)
- TPRA1 (transmembrane protein adipocyte associated 1)
- RNF224 (ring finger protein 224)
- GDF15 (growth differentiation factor 15)
- PROSER2 (proline and serine rich 2)
- NUDT4 (nudix hydrolase 4)
- CKB (creatine kinase B)
- EDC3 (enhancer of mRNA decapping 3)
- ALDH1A3 (aldehyde dehydrogenase 1 family member A3)
- NECTIN4 (nectin cell adhesion molecule 4)
- GCOM1 (GCOM1, MYZAP-POLR2M combined locus)
- POLR2M (RNA polymerase II subunit M)
- DUSP1 (dual specificity phosphatase 1)
- PDLIM4 (PDZ and LIM domain 4)
- GAD1 (glutamate decarboxylase 1)
- ADAMTS15 (ADAM metallopeptidase with thrombospondin type 1 motif 15)
- H1-10 (H1.10 linker histone)
- ASPHD1 (aspartate beta-hydroxylase domain containing 1)
- ZNF524 (zinc finger protein 524)
- PMF1-BGLAP (PMF1-BGLAP readthrough)
- CBLC (Cbl proto-oncogene C)
- R3HDM4 (R3H domain containing 4)
- EEIG1 (estrogen-induced osteoclastogenesis regulator 1)
- SIK1 (salt inducible kinase 1)
- MYZAP (myocardial zonula adherens protein)
- BCL3 (BCL3 transcription coactivator)
- PLLP (plasmolipin)
- PSAPL1 (prosaposin like 1)
- PPP1R15A (protein phosphatase 1 regulatory subunit 15A)
- JUND (JunD proto-oncogene, AP-1 transcription factor subunit)
- DUSP4 (dual specificity phosphatase 4)
- SLC2A1 (solute carrier family 2 member 1)
- ID3 (inhibitor of DNA binding 3)
- SECTM1 (secreted and transmembrane 1)
- PMF1 (polyamine modulated factor 1)
- IER5L (immediate early response 5 like)
- CDC25B (cell division cycle 25B)
- MXD1 (MAX dimerization protein 1)
- CEBPB (CCAAT enhancer binding protein beta)
- TMUB1 (transmembrane and ubiquitin like domain containing 1)
- TSPYL2 (TSPY like 2)
- UBALD2 (UBA like domain containing 2)
- STARD10 (StAR related lipid transfer domain containing 10)
- TSKU (tsukushi, small leucine rich proteoglycan)
- SEMA7A (semaphorin 7A (JohnMiltonHagen blood group))
- JUNB (JunB proto-oncogene, AP-1 transcription factor subunit)
- KRT17 (keratin 17)
- ZYX (zyxin)
- OVOL1 (ovo like transcriptional repressor 1)
- ZFP36 (ZFP36 zinc finger CCCH-type)
- RBPMS (RNA binding protein, mRNA processing factor)
- LOXL4 (lysyl oxidase like 4)
- NCCRP1 (NCCRP1, F-box associated domain containing)
- PRSS22 (serine protease 22)
- PPP1R14B (protein phosphatase 1 regulatory inhibitor subunit 14B)
- MAX (MYC associated transcriptional regulator X)
- CDX2 (caudal type homeobox 2)
- MAPRE3 (microtubule associated protein RP/EB family member 3)
- PXDC1 (PX domain containing 1)
- UBTD1 (ubiquitin domain containing 1)
- CDKN1A (cyclin dependent kinase inhibitor 1A)
- SERTAD3 (SERTA domain containing 3)
- OXSR1 (oxidative stress responsive kinase 1)
- TNS4 (tensin 4)
- RPP25 (ribonuclease P/MRP subunit p25)
- JUN (Jun proto-oncogene, AP-1 transcription factor subunit)
- TUFT1 (tuftelin 1)
- TNFRSF21 (TNF receptor superfamily member 21)

Gene list: PMC7553275-ppat.1008851.s008.xlsx-UP EAEC Genes overlap-Common To Duodenum And Jejunum
Study: PMC7553275
